# PD086205

Organism: Homo sapiens
Source: Probes & Drugs

Targets (10):
- ADAM17 (ADAM metallopeptidase domain 17): biochemical pActivity 8.55
- MMP10 (matrix metallopeptidase 10): biochemical pActivity 5.7
- MMP12 (matrix metallopeptidase 12): biochemical pActivity 5.7
- MMP13 (matrix metallopeptidase 13): biochemical pActivity 6.18
- MMP14 (matrix metallopeptidase 14): biochemical pActivity 5.7
- MMP15 (matrix metallopeptidase 15): biochemical pActivity 5.7
- MMP16 (matrix metallopeptidase 16): biochemical pActivity 5.7
- MMP3 (matrix metallopeptidase 3): biochemical pActivity 5.7
- MMP7 (matrix metallopeptidase 7): biochemical pActivity 6.08
- MMP8 (matrix metallopeptidase 8): biochemical pActivity 6.8
